# outer dynein arm

Organism: Bos taurus
Source: Gene Ontology annotations
Aspect: cellular component
Evidence codes: IBA biological aspect of ancestor; IEA electronic annotation

Outer arm structure present on the outer doublet microtubules of ciliary and flagellar axonemes. Outer dynein arms contain 2-3 heavy chains, two or more intermediate chains and a cluster of 4-8 light chains. Inner and outer dynein arms have different functions in the generation of microtubule-based motility.

Genes annotated directly (2):
- DNAI1 (dynein axonemal intermediate chain 1): part of, IBA
- DNAI2 (dynein axonemal intermediate chain 2): part of, IBA; IEA

Genes annotated directly: part of, IEA (4):
DYNC1I2, DNAH5, DNAAF19, DNAH9

Identifier: GO:0036157
Synonyms: outer dynein arm complex
Parent terms: is a axonemal dynein complex
